GOBP_REGULATION_OF_GROWTH_HORMONE_SECRETION
Homo sapiens, MSigDB 2026.2.Hs, GO biological process

regulation of growth hormone secretion

Exact source: GO:0060123

Members (10):
DRD2, SELENOT, GHRHR, GHSR, GABBR1, GHRH, CHD7, GHRL, ITSN1, ADCYAP1
